# Nociceptive Pain

Organism: Homo sapiens
Source: Rat Genome Database disease ontology annotations
Evidence codes: ISO sequence orthology

Dull or sharp aching pain caused by stimulated NOCICEPTORS due to tissue injury, inflammation or diseases. It can be divided into somatic or tissue pain and VISCERAL PAIN.

Genes annotated directly (9):
- FOS (Fos proto-oncogene, AP-1 transcription factor subunit): treatment, ISO PMID:21107265
- GRM8 (glutamate metabotropic receptor 8): ISO PMID:17113112
- PDYN (prodynorphin): ISO PMID:25663984
- POMC (proopiomelanocortin): ISO PMID:21380811
- PTGER4 (prostaglandin E receptor 4): ISO PMID:21371033
- PTGIS (prostaglandin I2 synthase): ameliorates, ISO PMID:26611322
- TRPA1 (transient receptor potential cation channel subfamily A member 1): ISO PMID:23099257
- TRPV1 (transient receptor potential cation channel subfamily V member 1): ISO PMID:23099257
- VIP (vasoactive intestinal peptide): ISO PMID:19467283

Further genes annotated to more specific terms (6):
- ADRA2A (adrenoceptor alpha 2A)
- BDNF (brain derived neurotrophic factor)
- EPHB2 (EPH receptor B2)
- GCH1 (GTP cyclohydrolase 1)
- PENK (proenkephalin)
- TRPC4 (transient receptor potential cation channel subfamily C member 4)

Identifier: DOID:9001048
Synonyms: Nociceptive Pains; Somatic Pain; Somatic Pains; Tissue Pain; Tissue Pains
Parent terms: is a Pain
Child terms with annotated genes: Visceral Pain (6)
